Disease: periodontal disease
Species: Xenopus laevis
Database: Alliance of Genome Resources disease annotations
Description: A mouth disease that is relating to or affecting the structures surrounding and supporting the teeth.
Identifier: DOID:3388
Synonyms: disease of supporting structures of teeth; parodontoses; parodontosis; periodontal diseases; periodontium disorder; pyorrhea alveolaris
Parent terms: is a mouth disease
Child terms with annotated genes: Kindler syndrome (2); peri-implant disease (4); gingival disease (15); Papillon-Lefevre disease (2); periodontitis (62); Periapical Diseases (2)
Evidence codes: IEA electronic annotation

Associated genes (6):
- brinp3.L (bone morphogenetic protein/retinoic acid inducible neural-specific 3 L homeolog): marker via orthology, IEA based on BRINP3 (Hsa)
- brinp3.S (bone morphogenetic protein/retinoic acid inducible neural-specific 3 S homeolog): marker via orthology, IEA based on BRINP3 (Hsa)
- ccr2.L (chemokine (C-C motif) receptor 2 L homeolog): marker via orthology, IEA based on CCR2 (Hsa)
- ccr2.S (chemokine (C-C motif) receptor 2 S homeolog): marker via orthology, IEA based on CCR2 (Hsa)
- il6.L (interleukin 6 L homeolog): implicated via orthology, IEA based on IL6 (Hsa)
- il6.S (interleukin 6 S homeolog): implicated via orthology, IEA based on IL6 (Hsa)

Further genes annotated to more specific terms (70):
- adrb1.L (adrenoceptor beta 1 L homeolog)
- adrb1.S (adrenoceptor beta 1 S homeolog)
- app.L (amyloid beta precursor protein L homeolog)
- app.S (amyloid beta precursor protein S homeolog)
- c1r.L (complement C1r L homeolog)
- c1s.L (complement C1s L homeolog)
- cd40lg.L (CD40 ligand (TNF superfamily, member 5, hyper-IgM syndrome) L homeolog)
- cd40lg.S (CD40 ligand (TNF superfamily, member 5, hyper-IgM syndrome) S homeolog)
- col1a1.L (collagen, type I, alpha 1 L homeolog)
- col1a1.S (collagen, type I, alpha 1 S homeolog)
- crp.2.L (C-reactive protein, pentraxin-related, gene 2 L homeolog)
- crp.2.S (C-reactive protein, pentraxin-related, gene 2 S homeolog)
- crp.4.L (C-reactive protein, pentraxin-related, gene 4 L homeolog)
- crp.L (C-reactive protein, pentraxin-related L homeolog)
- ctsc.L (cathepsin C L homeolog)
- ctsc.S (cathepsin C S homeolog)
- cxcl12.L (C-X-C motif chemokine ligand 12 L homeolog)
- cxcl12.S (C-X-C motif chemokine ligand 12 S homeolog)
- cxcr4.L (C-X-C motif chemokine receptor 4 L homeolog)
- cxcr4.S (C-X-C motif chemokine receptor 4 S homeolog)
- cyp1a1.L (cytochrome P450 family 1 subfamily A member 1 L homeolog)
- cyp1a1.S (cytochrome P450 family 1 subfamily A member 1 S homeolog)
- dab2ip.L (DAB2 interacting protein L homeolog)
- dab2ip.S (DAB2 interacting protein S homeolog)
- dsg1.L (desmoglein 1 L homeolog)
- dsg1.S (desmoglein 1 S homeolog)
- esr1.L (estrogen receptor 1 L homeolog)
- esr1.S (estrogen receptor 1 S homeolog)
- fermt1.L (FERM domain containing kindlin 1 L homeolog)
- fermt1.S (FERM domain containing kindlin 1 S homeolog)
- fmod.S (fibromodulin S homeolog)
- gnrh1.L (gonadotropin releasing hormone 1 L homeolog)
- gstm1.S (glutathione S-transferase mu 1 S homeolog)
- gstt1.L (glutathione S-transferase theta 1 L homeolog)
- il10.L (interleukin 10 L homeolog)
- il10.S (interleukin 10 S homeolog)
- il1b.L (interleukin 1 beta L homeolog)
- il1b.S (interleukin 1 beta S homeolog)
- il1r2.L (interleukin 1 receptor type 2 L homeolog)
- itgb2.L (integrin subunit beta 2 L homeolog)
- kcnk1.L (potassium channel, two pore domain subfamily K, member 1 L homeolog)
- kcnk1.S (potassium channel, two pore domain subfamily K, member 1 S homeolog)
- mmp1.L (matrix metallopeptidase 1 L homeolog)
- mmp1.S (matrix metallopeptidase 1 S homeolog)
- mmp2.S (matrix metallopeptidase 2 S homeolog)
- nes.L (nestin L homeolog)
- nes.S (nestin S homeolog)
- ppia.L (peptidylprolyl isomerase A (cyclophilin A) L homeolog)
- ppia.S (peptidylprolyl isomerase A (cyclophilin A) S homeolog)
- ppp1cb.L (protein phosphatase 1, catalytic subunit, beta isozyme L homeolog)
- ppp1cb.S (protein phosphatase 1, catalytic subunit, beta isozyme S homeolog)
- rac2.L (Rac family small GTPase 2 L homeolog)
- rac2.S (Rac family small GTPase 2 S homeolog)
- rest.L (RE1 silencing transcription factor L homeolog)
- rest.S (RE1 silencing transcription factor S homeolog)
- ripk3l.2.L (receptor interacting serine/threonine kinase 3-like, gene 2 L homeolog)
- shoc2.L (SHOC2 leucine-rich repeat scaffold protein L homeolog)
- shoc2.S (SHOC2 leucine-rich repeat scaffold protein S homeolog)
- sos1.L (SOS Ras/Rac guanine nucleotide exchange factor 1 L homeolog)
- sos1.S (SOS Ras/Rac guanine nucleotide exchange factor 1 S homeolog)
- tbc1d2b.L (TBC1 domain family member 2B L homeolog)
- tbc1d2b.S (TBC1 domain family member 2B S homeolog)
- tlr2.L (toll like receptor 2 L homeolog)
- tlr2.S (toll like receptor 2 S homeolog)
- tlr3.L (toll like receptor 3 L homeolog)
- tlr9.L (toll like receptor 9 L homeolog)
- vdr.L (vitamin D receptor L homeolog)
- vdr.S (vitamin D receptor S homeolog)
- vegfa.L (vascular endothelial growth factor A L homeolog)
- vegfa.S (vascular endothelial growth factor A S homeolog)
